Gene list: CDK11B
Species: Homo sapiens
Database: Harmonizome dataset PhosphoSitePlus Substrates of Kinases
Description: cyclin-dependent kinase 11B. This gene encodes a member of the serine/threonine protein kinase family. Members of this kinase family are known to be essential for eukaryotic cell cycle control. Due to a segmental duplication, this gene shares very high sequence identity with a neighboring gene. These two genes are frequently deleted or altered in neuroblastoma. The protein kinase encoded by this gene can be cleaved by caspases and may play a role in cell apoptosis. Alternative splicing results in multiple transcript variants. [provided by RefSeq, Apr 2014] (NCBI Entrez Gene Database, 984)
Link: http://www.ncbi.nlm.nih.gov/gene/984
Set type: kinase
Association: substrate-kinase associations from low-throughput or high-throughput phosphoproteomics data
Measurement: association by data aggregation

Genes (1):
- EIF3F (eukaryotic translation initiation factor 3 subunit F)
